Organism: Rattus norvegicus
Source: Gene Ontology annotations
Aspect: biological process
Evidence codes: IMP mutant phenotype

Genes annotated directly (1):
- Cftr (CF transmembrane conductance regulator): involved in, IMP PMID:23178930

GO term: negative regulation of type B pancreatic cell development
Any process that stops, prevents, or reduces the frequency, rate or extent of pancreatic B cell development.
Identifier: GO:2000077
Synonyms: negative regulation of pancreatic B cell development; negative regulation of pancreatic beta cell development
Parent terms: is a negative regulation of cell development; is a negative regulation of multicellular organismal process; is a regulation of type B pancreatic cell development
Regulates: negatively regulates type B pancreatic cell development
